regulation of endodermal cell fate specification
Bos taurus, Gene Ontology annotations

Any process that mediates the specification of a cell into an endoderm cell.

Identifier: GO:0042663
Synonyms: regulation of endoderm cell fate specification
Parent terms: is a regulation of cell fate specification; is a regulation of endodermal cell differentiation
Regulates: regulates endodermal cell fate specification
Child terms with annotated genes: negative regulation of endodermal cell fate specification (1)
Aspect: biological process
Evidence codes: IEA electronic annotation

Genes annotated directly (1):
- DKK1 (dickkopf WNT signaling pathway inhibitor 1): involved in, IEA

Further genes annotated to more specific terms (1):
- MESP1 (mesoderm posterior bHLH transcription factor 1)
